# hlh-25 (Helix-loop-helix protein 25) (part 1 of 2)

Organism: Caenorhabditis elegans
Source: TF2DNA, genes with a predicted binding site upstream

Predicted targets (5158):
21ur-13277, 21ur-13728, 21ur-14437, 21ur-14777, 21ur-14945, aagr-1, aagr-2, aaim-1, aakg-1, aakg-3, aatf-1, abch-1, abcx-1, abf-3, abhd-14, abl-1, abts-2, abu-1, abu-3, abu-7, abu-8, abu-9, AC3.12, AC7.3, AC8.10,
AC8.12, AC8.3, AC8.7, acbp-6, acbp-8, acc-2, acd-2, acdh-11, acdh-13, acdh-7, ace-1, ace-2, ace-3, acl-11, acox-1.6, acp-1, acp-2, acr-2, acr-23, acr-8, acs-1, acs-12, acs-14, acs-2, acs-22,
acs-25, acs-7, act-1, act-2, act-3, act-4, acy-2, ada-2, adh-1, adh-5, adm-2, adt-1, adt-2, aex-5, aex-6, aff-1, agef-1, agns-1, agr-1, AH9.6, aha-1, ain-2, aip-1, akap-1, akt-2,
aldo-1, alfa-1, alg-3, algn-14, algn-5, alh-11, alh-12, alh-2, alh-3, alh-7, alh-8, alh-9, alkb-1, allo-1, ama-1, amdh-1, ani-1, ani-2, anoh-1, ant-1.3, ant-1.4, apa-2, apc-1, apg-1, app-1,
appg-2, aptf-2, aptf-3, apx-1, aqp-11, arcp-1, arf-1, arf-5, arf-6, ari-1.1, ari-2, ark-1, arl-13, arl-3, arle-14, arrd-14, arrd-18, arrd-20, arrd-23, arrd-28, arrd-4, arv-1, arx-1, arx-2, arx-6,
arx-7, asah-1, asah-2, asb-1, asg-2, asic-2, asm-1, asp-12, asps-1, atat-2, atg-3, atg-4.1, atgp-1, atgp-2, ath-1, atln-1, atm-1, attf-3, ave-1, avr-15, B0001.7, B0024.15, B0024.18, B0025.5, B0034.4,
B0035.13, B0035.18, B0035.3, B0198.2, B0205.10, B0205.14, B0218.7, B0238.15, B0244.10, B0244.11, B0244.4, B0250.18, B0250.7, B0252.1, B0261.6, B0272.3, B0273.1, B0280.7, B0280.9, B0294.1, B0310.2, B0334.10, B0336.13, B0361.11, B0365.9,
B0379.6, B0379.7, B0393.5, B0403.3, B0403.5, B0410.1, B0410.3, B0416.11, B0416.3, B0432.10, B0454.6, B0457.2, B0457.4, B0457.6, B0478.3, B0491.6, B0495.5, B0495.9, B0496.6, B0507.1, B0507.2, B0507.7, B0511.2, B0513.4, B0546.4,
B0554.3, B0554.7, B0563.1, baf-1, bath-19, bath-20, bath-24, bath-43, bath-44, bbs-1, bbs-2, bbs-8, bca-2, bcat-1, bed-2, best-1, best-12, best-18, best-23, best-25, bgal-1, bgnt-1.8, bigr-1, bir-1, bkip-1,
bltp-3B, bmk-1, bmy-1, bop-1, bra-2, bre-3, brf-1, brp-1, btb-14, btb-16, btb-19, btb-21, btb-9, bub-1, bus-10, bus-5, C01A2.4, C01A2.6, C01B10.9, C01B4.6, C01B7.5, C01B7.7, C01C4.3, C01F1.6, C01G10.10,
C01G10.4, C01G10.9, C01G12.16, C01G5.5, C01G6.2, C01G6.3, C01G6.4, C01H6.8, C02B10.4, C02B10.6, C02B4.3, C02B8.12, C02B8.7, C02D5.4, C02E7.6, C02F5.13, C02F5.2, C02G6.1, C02G6.3, C02H6.3, C03A3.1, C03A7.13, C03B1.13, C03B8.3, C03C10.2,
C03C10.5, C03C11.1, C03G6.6, C03H5.5, C03H5.7, C04C3.4, C04E12.2, C04E6.8, C04E7.3, C04E7.4, C04E7.5, C04F5.8, C04G6.13, C04H5.7, C05A9.2, C05B5.1, C05C10.5, C05C8.7, C05D10.4, C05D9.4, C05D9.9, C05E4.12, C05G5.3, C05G5.7, C06A6.4,
C06C3.4, C06E1.7, C06E8.5, C06G1.5, C06H5.14, C06H5.8, C07A4.2, C07A4.3, C07A9.5, C07A9.9, C07B5.6, C07C7.1, C07D10.1, C07E3.9, C07F11.2, C07G1.6, C07G1.7, C08B6.14, C08E3.15, C08E8.1, C08E8.5, C08F1.11, C08F1.8, C08F11.3, C08F11.7,
C08F8.15, C08F8.3, C08F8.6, C08G9.2, C09B8.3, C09B8.4, C09B9.7, C09D4.1, C09D4.6, C09E7.10, C09E7.4, C09E7.7, C09E8.1, C09F9.1, C09G12.17, C09G9.3, C09H10.5, C10A4.13, C10A4.9, C10B5.1, C10C6.13, C10C6.7, C10G11.1, C10G11.6, C10G8.3,
C11E4.8, C11G10.2, C11H1.7, C12D8.20, C13A10.1, C13A2.2, C13A2.4, C13B7.6, C13G3.1, C14A11.2, C14A11.5, C14A11.6, C14A4.13, C14A6.8, C14B4.2, C14B9.2, C14B9.3, C14C11.2, C14C11.7, C14C6.3, C14H10.3, C15B12.3, C15B12.4, C15B12.8, C15B12.9,
C15C8.7, C15F1.5, C16A11.3, C16A3.6, C16C10.13, C16C8.9, C16D9.6, C16E9.1, C16E9.2, C17B7.12, C17B7.2, C17B7.4, C17C3.1, C17C3.3, C17C3.9, C17D12.9, C17E4.10, C17E7.13, C17E7.9, C17G1.14, C17G1.2, C17H11.5, C17H11.6, C17H12.8, C18A3.7,
C18B2.5, C18D11.10, C18D11.3, C18D4.4, C18E3.1, C18F10.9, C18G1.1, C18H7.10, C18H7.11, C18H7.14, C18H7.5, C18H7.7, C23G10.11, C23G10.2, C23G10.7, C23H4.8, C24A11.1, C24A8.6, C24B9.3, C24D10.4, C24D10.6, C24F3.2, C24H10.4, C24H12.6, C25A1.15,
C25A8.5, C25E10.5, C25F6.8, C25F9.13, C25F9.2, C25F9.5, C25G4.3, C25H3.3, C25H3.8, C26B2.2, C26B2.7, C26B9.3, C26D10.4, C26D10.7, C26E1.2, C26G2.2, C27A2.8, C27A7.9, C27C7.7, C27F2.7, C27H5.6, C28A5.2, C28C12.12, C28D4.4, C28D4.5,
C28D4.7, C28D4.8, C28G1.2, C28H8.5, C29A12.1, C29E4.12, C29F9.12, C29G2.1, C29G2.6, C30A5.16, C30B5.2, C30B5.6, C30E1.2, C30E1.6, C30F12.5, C30F2.2, C30G12.6, C30G4.7, C30G7.3, C30H6.12, C30H6.9, C31B8.1, C31B8.16, C31B8.2, C31E10.5,
C31E10.6, C31G12.4, C31H1.7, C31H5.4, C31H5.5, C32D5.11, C32D5.14, C32D5.8, C32E12.4, C32E8.1, C32F10.4, C33A11.2, C33A12.4, C33B4.4, C33B4.5, C33D3.5, C33D9.10, C33D9.13, C33D9.8, C33F10.12, C33G3.5, C33G8.2, C33H5.13, C34B2.3, C34B2.4,
C34B4.4, C34B7.1, C34C12.2, C34C12.8, C34C6.3, C34D4.2, C34D4.4, C34E11.7, C34F11.5, C34F11.8, C34G6.3, C35A11.4, C35A5.10, C35A5.11, C35B8.3, C35C5.10, C35D10.6, C35D10.7, C35E7.10, C36B1.11, C36B1.13, C36B7.2, C36B7.5, C36B7.8, C36C9.5,
C36E6.8, C36F7.5, C36H8.1, C37A2.8, C37A5.11, C37A5.7, C37C3.10, C37C3.12, C37C3.2, C37H5.14, C37H5.5, C38C3.3, C38C3.7, C38C3.8, C38C6.3, C38C6.5, C38D4.7, C38D9.2, C38H2.2, C39B5.10, C39B5.14, C39D10.11, C39E6.2, C39E9.12, C39E9.7,
C40H5.2, C41D11.3, C41D11.4, C42D4.13, C43D7.8, C44B11.1, C44B12.3, C44B7.11, C44B7.7, C44B9.2, C44C10.11, C44C10.12, C44C10.3, C44C10.5, C44C11.6, C44E4.5, C44F1.1, C44H4.6, C44H9.6, C45B11.5, C45B2.6, C45B2.8, C45G9.10, C45G9.11, C45G9.2,
C45G9.6, C46A5.4, C46C11.3, C46C2.3, C46C2.6, C46C2.7, C46E10.9, C46F11.6, C46F2.1, C46G7.5, C47A10.16, C47D12.2, C47D12.5, C47E12.14, C47E12.2, C47E8.1, C47E8.3, C47E8.4, C47F8.5, C47G2.4, C48B4.10, C48B6.10, C48E7.1, C48E7.7, C49A9.10,
C49C3.15, C49C3.8, C49C8.1, C49F5.3, C49F5.8, C49G7.12, C49G9.2, C49H3.12, C50B8.4, C50B8.6, C50D2.10, C50E10.1, C50E3.12, C50F4.6, C50H11.13, C50H11.17, C50H2.13, C50H2.4, C50H2.5, C50H2.7, C51E3.6, C51E3.9, C52A10.3, C52A11.3, C52A11.5,
C52B11.4, C52B9.10, C52B9.4, C52B9.8, C52E2.2, C52E2.4, C52E2.5, C52E4.12, C53A3.3, C53A5.13, C53B4.2, C53B7.2, C53B7.3, C53C11.5, C53D5.1, C53H9.2, C54A12.3, C54C6.11, C54D10.13, C54D10.3, C54D10.9, C54E10.3, C54E10.6, C54F6.15, C54F6.16,
C54F6.18, C54F6.3, C54F6.5, C54F6.6, C54G10.1, C54G4.7, C54G6.2, C54G6.3, C54H2.4, C55A1.4, C55A1.9, C55A6.3, C55C2.3, C55C2.4, C55C3.2, C55C3.8, C55H1.1, C56C10.9, C56E10.3, C56E6.4, C56E6.9, C56G2.15, C56G2.4, C56G2.9, cab-1,
cacn-1, cal-1, cal-5, cal-8, cap-1, casc-3, cash-1, cav-1, cbpl-1, cbs-1, cbs-2, CC8.2, CC8.3, ccch-1, cct-2, cct-4, cct-5, cct-6, cct-7, ccz-1, CD4.11, CD4.5, cdc-14, cdc-25.1, cdc-25.2,
cdc-37, cdd-1, cdd-2, cdgs-1, cdh-9, cdk-1, cdk-12, cdk-14, cdk-2, cdkr-3, cdo-1, cdt-2, cec-3, cec-5, cec-7, ced-1, ced-4, ced-9, cee-1, ceh-18, ceh-19, ceh-2, ceh-22, ceh-27, ceh-28,
ceh-31, ceh-32, ceh-33, ceh-43, ceh-45, ceh-54, ceh-6, ceh-75, ceh-9, cel-1, cepr-104.3, cept-2, cest-1.1, cest-27, cest-31, cest-32, cest-33, cest-4, cest-5.1, cest-5.2, cex-1, cfi-1, cgef-1, cgp-1, chat-1,
che-13, chil-1, chil-10, chil-25, chil-28, chil-6, chin-1, chk-1, cht-3, cht-4, chtl-1, ciao-1, cic-1, cids-2, cif-1, citk-1, cka-1, cki-1, cks-1, cku-70, cky-1, cla-1, clc-14, clc-17, clc-33,
clc-4, clc-7, cld-1, cld-9, clec-1, clec-105, clec-114, clec-12, clec-122, clec-124, clec-13, clec-132, clec-133, clec-136, clec-137, clec-147, clec-15, clec-150, clec-165, clec-167, clec-169, clec-172, clec-174, clec-187, clec-188,
clec-190, clec-191, clec-203, clec-206, clec-208, clec-216, clec-219, clec-229, clec-244, clec-245, clec-246, clec-248, clec-249, clec-251, clec-254, clec-257, clec-263, clec-33, clec-4, clec-44, clec-49, clec-5, clec-50, clec-53, clec-64,
clec-65, clec-72, clec-76, clec-77, clec-80, clec-82, clec-88, clec-9, clec-92, clec-98, clec-99, clh-1, clh-2, clh-6, clic-1, clik-3, clip-1, cln-3.2, cln-3.3, clp-6, clp-8, clpr-3, clpr-4, cls-1, cmk-1,
cmtr-1, cnc-11, cnc-2, cnc-3, cnc-5, cnc-7, cng-2, cnnm-5, cnp-2, cnp-3, coa-4, coa-5, coel-1, cogc-1, cogc-2, cogc-3, cogc-5, coh-1, coh-3, coh-4, col-101, col-106, col-107, col-113, col-120,
col-121, col-124, col-133, col-137, col-143, col-153, col-157, col-163, col-165, col-176, col-180, col-41, col-52, col-53, col-54, col-55, col-58, col-69, col-71, col-74, col-76, col-77, col-79, col-8, col-87,
col-9, col-94, col-96, col-98, com-1, comt-1, comt-5, copa-1, coq-3, cor-1, cox-19, cox-4, cox-5A, cox-5B, cpb-1, cpb-2, cpb-3, cpd-2, cpg-1, cpg-2, cpg-23, cpg-7, cpg-9, cpi-2, cpna-1,
cpna-3, cpna-5, cpx-2, cri-1, crml-1, crn-3, crn-5, cror-1, cror-2, crp-1, crtc-1, csa-1, csp-1, ctbp-1, ctf-4, cth-1, cth-2, ctsa-4.1, cul-6, cup-14, cup-2, cus-2, cuti-1, cutl-11, cutl-13,
cutl-16, cutl-19, cutl-2, cutl-20, cutl-21, cutl-23, cutl-3, cutl-6, cwn-1, cwp-5, cya-1, cyb-3, cyc-2.2, cyk-1, cyk-4, cylc-1, cyn-1, cyn-2, cyn-5, cyn-6, cyn-7, cyp-13B1, cyp-14A2, cyp-25A3, cyp-31A2,
cyp-32B1, cyp-33C3, cyp-34A6, cyp-35A3, cyp-35A4, cyp-36A1, cyp-37B1, cysl-1, cysl-4, czw-1, D1005.2, D1005.5, D1007.10, D1007.8, D1025.10, D1046.16, D1053.4, D1054.3, D1079.1, D1081.6, D1086.18, D1086.8, D2005.6, D2005.7, D2007.3,
D2021.4, D2023.6, D2024.5, D2030.11, D2030.3, D2063.1, D2092.4, D2096.11, D2096.12, D2096.5, dac-1, dad-1, daf-1, daf-16, daf-18, daf-25, daf-36, daf-4, daf-5, daf-6, dao-5, dapk-1, dat-1, dbd-15, dbd-3,
dbd-8, dcar-1, dct-10, dct-12, dct-14, dct-15, dct-16, dct-19, ddr-2, ddx-17, ddx-23, ddx-35, ddx-46, dec-7, degl-1, del-10, dgn-1, dgn-3, dgs-1, dhfr-1, dhgd-1, dhhc-14, dhhc-3, dhhc-4, dhhc-7,
dhhc-9, dhs-1, dhs-13, dhs-17, dhs-18, dhs-26, dhs-28, dhs-31, dhs-7, dhs-8, die-1, dim-1, dip-2, dkc-1, dkf-2, dlat-1, dlat-2, dlk-1, dlst-1, dmd-4, dmd-6, dmsr-10, dmsr-13, dmsr-15, dmsr-6,
dnbp-1, dnj-11, dnj-14, dnj-15, dnj-17, dnj-20, dnj-25, dnj-29, dnj-5, dock-11, dod-18, dod-21, dod-23, dod-24, dod-6, dog-1, dolk-1, dop-1, dos-3, dpf-1, dpf-3, dpf-6, dpff-1, dph-1, dpm-3,
dpr-1, dpsm-1, dpy-11, dpy-13, dpy-20, dpy-22, dpy-7, dpyd-1, drd-1, drd-5, dre-1, dro-1, drr-1, drr-2, drsh-1, dsh-1, dsh-2, dsl-1, dsl-6, dus-2, duxl-1, dvc-1, dxbp-1, DY3.8, dyb-1,
dyc-1, dyf-2, dys-1, dzpr-1, E01G4.5, E01G6.1, E02A10.3, E02C12.6, E02H4.2, E02H4.4, E02H4.6, E02H4.7, E02H9.3, E02H9.4, E03H12.4, E04A4.3, E04F6.4, eak-7, eas-1, eat-16, eat-18, eat-20, eat-5, ech-1.1, ech-3,
ech-9, ect-2, EEED8.14, EEED8.2, eef-1A.2, eef-1B.1, eef-1G, efhd-1, efsc-1, EGAP9.3, egg-5, egl-13, egl-15, egl-21, egl-30, egl-43, egl-6, egl-8, egl-9, ego-1, egrh-1, ehs-1, eif-2Bbeta, eif-2Bepsilon, eif-2Bgamma,
eif-2gamma, eif-3.E, eif-3.G, eif-3.H, elc-1, elf-1, ell-1, elli-1, elo-2, elo-9, elt-6, emb-1, emb-4, end-1, end-3, endu-2, enee-1, ent-2, enu-3.1, enu-3.2, enu-3.3, enu-3.4, enu-3.5, enu-3.6, eor-2,
epc-1, epg-6, epg-7, epg-8, epg-9, epn-1, era-1, erd-2.2, eri-5, erp-44.1, esyt-2, ets-4, ets-6, eva-1, evl-18, exl-1, exoc-7, exos-3, exp-2, eya-1, F01D5.8, F01E11.3, F01F1.15, F01F1.2, F01F1.3,
F01G10.10, F01G10.6, F01G12.1, F01G4.6, F02D8.9, F02E11.3, F02E9.5, F02E9.7, F07A11.5, F07B7.13, F07C3.16, F07C4.6, F07C6.4, F07D3.3, F07E5.5, F07E5.8, F07F6.1, F07G11.1, F07G6.9, F08A8.8, F08D12.3, F08D12.7, F08F3.4, F08F3.8, F08F8.10,
F08G12.11, F08G5.3, F08H9.2, F09A5.2, F09B12.3, F09B9.5, F09C11.1, F09C12.2, F09C12.8, F09C6.11, F09C6.16, F09C8.1, F09D12.2, F09F9.1, F09F9.5, F09G2.1, F10B5.2, F10D7.4, F10D7.5, F10E7.6, F10E9.12, F10E9.5, F10G2.2, F10G7.10, F10G7.5,
F10G7.6, F10G8.2, F10G8.9, F11A10.6, F11A5.16, F11C7.2, F11D11.6, F11D5.5, F11D5.7, F11E6.10, F11E6.6, F11G11.14, F11G11.4, F12A10.1, F12E12.3, F12F6.1, F13A2.6, F13A2.9, F13B12.2, F13D11.4, F13D12.8, F13E9.13, F13G3.6, F13G3.7, F13H10.3,
F13H10.9, F14B4.1, F14B6.3, F14B6.4, F14B6.6, F14B8.6, F14D7.9, F14F7.4, F14F8.9, F14F9.5, F14F9.8, F14H12.2, F14H12.7, F14H3.12, F14H3.3, F14H3.5, F14H3.6, F15D4.5, F15E6.3, F15H10.10, F15H10.8, F16B12.1, F16B12.4, F16B3.3, F16B4.4,
F16B4.5, F16F9.3, F16G10.2, F16G10.3, F16H6.5, F16H6.9, F17A2.4, F17C11.4, F17C11.6, F17C8.7, F17E9.3, F17E9.5, F17H10.1, F17H10.2, F18A11.2, F19B10.10, F19B10.11, F19B10.2, F19B2.6, F19B6.3, F19C7.2, F19G12.11, F19G12.3, F19G12.9, F19H6.5,
F20A1.2, F20A1.6, F20B10.3, F20B6.1, F20B6.5, F20B6.6, F20D6.10, F20D6.5, F21C10.1, F21C10.3, F21C10.6, F21C3.6, F21D12.3, F21D5.6, F21D9.2, F21F12.1, F21F3.7, F21F8.5, F21G4.3, F21H12.3, F21H7.5, F22B3.5, F22B5.10, F22B7.1, F22D3.5,
F22E12.1, F22E12.3, F22E5.11, F22E5.12, F22E5.17, F22F7.2, F22F7.7, F22G12.3, F23A7.1, F23B12.1, F23B2.10, F23C8.11, F23C8.8, F23D12.1, F23D12.10, F23F1.4, F23H11.5, F25B3.4, F25B4.7, F25E2.3, F25E5.2, F25E5.8, F25F8.1, F25H5.10, F25H5.8,
F26A1.14, F26A1.4, F26A3.4, F26A3.7, F26B1.8, F26C11.3, F26C11.4, F26D2.16, F26E4.4, F26F12.8, F26F2.7, F26F4.12, F27C8.3, F27D4.4, F27D4.8, F27D9.4, F27E5.3, F28A10.1, F28A10.10, F28A10.5, F28B1.4, F28C1.3, F28E10.5, F28F5.6, F28F9.3,
F28G4.2, F28G4.4, F28H1.4, F28H1.5, F28H6.7, F29A7.8, F29B9.1, F29D10.1, F29F11.20, F30A10.13, F30A10.15, F30F8.1, F30F8.9, F31B12.4, F31C3.6, F31D4.2, F31F7.1, F32B4.1, F32B4.5, F32D1.11, F32D1.3, F32D8.15, F32D8.4, F32H2.10, F32H5.3,
F33A8.7, F33C8.4, F33D11.1, F33D11.7, F33D4.4, F33E2.10, F33E2.6, F33G12.6, F33G12.7, F33H2.2, F34D10.4, F34D10.8, F34H10.2, F35A5.5, F35B3.1, F35B3.7, F35C11.7, F35D11.1, F35D2.2, F35D2.6, F35E12.9, F35E2.5, F35F10.5, F35F11.2, F35G12.7,
F35H10.5, F35H12.6, F36A2.14, F36A4.1, F36A4.2, F36A4.3, F36D1.4, F36D1.6, F36D1.8, F36D3.14, F36D3.8, F36F2.2, F36G3.2, F36G3.3, F36H1.11, F36H12.10, F36H2.5, F36H9.7, F37A8.2, F37B4.10, F37C12.18, F37H8.2, F37H8.7, F38A1.11, F38A1.13,
F38A1.8, F38B2.6, F38B6.2, F38B6.7, F38B7.10, F38B7.2, F38E11.9, F38H12.5, F38H4.3, F38H4.4, F38H4.6, F39D8.3, F39H2.3, F40A3.1, F40A3.7, F40B5.2, F40E3.5, F40F4.7, F40F8.1, F40F8.5, F40G9.12, F40G9.18, F40G9.6, F40G9.7, F40G9.9,
F40H3.6, F40H6.5, F41B4.3, F41B5.1, F41C3.1, F41C3.8, F41E6.5, F41E7.9, F41F3.3, F41F3.8, F41G3.10, F41G3.5, F41G4.5, F41H10.3, F42A10.5, F42A10.6, F42A9.7, F42C5.5, F42G2.7, F42G4.5, F42H10.6, F42H11.1, F43B10.1, F43C11.10, F43C11.11,
F43C11.2, F43C11.5, F43C11.7, F43C9.1, F43H9.4, F44A6.3, F44A6.5, F44D12.8, F44E2.4, F44E5.15, F44E5.4, F44E5.5, F44E7.12, F44E7.3, F44E7.5, F44E7.9, F44F1.6, F44F4.10, F44F4.3, F44F4.9, F44G4.5, F45D3.3, F45D3.4, F45E1.1, F45E1.2,
F45E10.2, F45F2.11, F45G2.8, F46A8.6, F46A8.8, F46A9.2, F46B3.14, F46B3.9, F46C3.6, F46C5.10, F46C5.2, F46E10.18, F46F11.8, F46F5.14, F46F5.8, F46G10.1, F46G11.2, F46G11.4, F46H5.3, F46H5.4, F46H5.5, F46H6.5, F47B3.1, F47B3.4, F47B3.6,
F47B7.5, F47B7.6, F47B8.10, F47B8.2, F47B8.3, F47B8.4, F47C12.11, F47C12.12, F47D12.9, F47E1.17, F47F2.1, F47F2.2, F47G3.1, F47G3.3, F47G4.5, F47H4.2, F48A9.1, F48A9.2, F48C1.11, F48E8.4, F48E8.8, F48F7.3, F48F7.6, F48G7.8, F48G7.9,
F49B2.6, F49B2.7, F49C12.12, F49C12.6, F49C12.9, F49C5.3, F49C5.9, F49D11.10, F49D11.3, F49D11.6, F49E10.2, F49E11.7, F49E2.2, F49E2.5, F49F1.12, F49F1.14, F49H12.7, F52A8.3, F52C6.2, F52D10.6, F52E1.17, F52E10.2, F52E10.4, F52F12.9, F52G3.3,
F52G3.4, F52G3.5, F52H2.3, F52H2.5, F53A3.1, F53A9.6, F53A9.8, F53B1.2, F53B2.5, F53B3.3, F53C3.11, F53C3.6, F53E10.1, F53E10.3, F53E10.6, F53F4.1, F53F4.11, F53F4.15, F53G12.13, F53G12.8, F53G2.2, F53H2.3, F53H4.3, F54A3.2, F54B11.5,
F54B11.8, F54C1.1, F54C1.8, F54C8.6, F54D10.5, F54D11.4, F54D12.1, F54D12.8, F54D5.17, F54D5.2, F54D5.3, F54D5.7, F54E2.1, F54E7.9, F54F2.6, F54H12.4, F54H12.5, F54H5.3, F55A11.1, F55A11.7, F55A3.2, F55B11.3, F55B12.2, F55C10.5, F55D12.1,
F55D12.5, F55D12.6, F55E10.5, F55G1.1, F55G1.6, F55G11.7, F55G7.3, F55G7.5, F55H2.5, F55H2.8, F56A4.12, F56A4.3, F56A4.4, F56A4.5, F56A6.5, F56A8.5, F56A8.8, F56B3.4, F56B6.6, F56C11.3, F56C11.5, F56C3.1, F56C3.5, F56C3.9, F56D1.1,
F56D5.2, F56D6.12, F56D6.13, F56F4.3, F56H1.3, F56H11.2, F57A10.2, F57A10.4, F57A8.1, F57A8.6, F57C2.4, F57F4.1, F57F5.3, F57G12.1, F58A3.3, F58A6.9, F58B3.6, F58B4.2, F58B4.7, F58D2.4, F58D5.5, F58D5.6, F58D5.7, F58D5.8, F58E2.5,
F58E6.11, F58E6.13, F58E6.8, F58F12.1, F58F12.3, F58F6.5, F58F6.6, F58F9.11, F58G1.13, F58G1.2, F58G1.7, F58G1.8, F58G11.4, F59A1.11, F59A1.12, F59A1.15, F59A2.5, F59A3.2, F59A6.4, F59A7.8, F59B2.14, F59C6.16, F59D12.2, F59D12.3, F59D12.5,
F59D6.1, F59E11.6, F59G1.4, F59H6.2, F59H6.3, fah-1, famh-161, famk-1, fan-1, far-7, farl-11, fask-1, fat-1, fat-3, fax-1, faxc-2, fbxa-1, fbxa-100, fbxa-11, fbxa-116, fbxa-118, fbxa-12, fbxa-136, fbxa-139, fbxa-155,
fbxa-164, fbxa-165, fbxa-169, fbxa-170, fbxa-181, fbxa-184, fbxa-196, fbxa-197, fbxa-202, fbxa-206, fbxa-22, fbxa-220, fbxa-23, fbxa-25, fbxa-26, fbxa-27, fbxa-29, fbxa-53, fbxa-56, fbxa-57, fbxa-61, fbxa-62, fbxa-64, fbxa-65, fbxa-67,
fbxa-8, fbxa-85, fbxa-91, fbxa-92, fbxa-98, fbxb-101, fbxb-103, fbxb-105, fbxb-107, fbxb-112, fbxb-116, fbxb-13, fbxb-17, fbxb-36, fbxb-43, fbxb-51, fbxb-52, fbxb-6, fbxb-66, fbxb-69, fbxb-74, fbxb-77, fbxb-78, fbxb-79, fbxb-80,
fbxb-81, fbxb-82, fbxb-87, fbxb-91, fbxb-97, fbxc-15, fbxc-17, fbxc-24, fbxc-28, fbxc-47, fbxl-1, fbxl-2, fbxl-4, fbxl-5, fdr-1, fem-2, fer-1, ferl-1, fhip-1, fig-1, figl-1, figo-1, fil-1, fil-2, fipp-1,
fipr-12, fipr-15, fipr-5, fipr-6, fipr-7, fipr-9, fitm-2, fkb-5, fkb-6, flh-1, flp-12, flp-19, flp-2, flp-20, flp-32, flp-33, flp-5, flwr-1, fmo-1, fmo-2, fmo-4, fnci-1, fncm-1, fnip-2, fntb-1,
fog-1, fos-1, fox-1, fpn-1.2, frm-5.1, frm-7, frpr-15, frpr-18, frpr-3, ftn-1, fut-4, fut-6, fzr-1, gab-1, gad-2, gadr-4, gadr-6, gap-2, gba-1, gbb-1, gbb-2, gcc-1, gcc-2, gck-1, gck-3,
gcn-1, gcy-22, gcy-33, gcy-35, gcy-9, gda-1, gei-13, gei-14, gfat-1, gfl-1, gfm-1, gfrl-1, gipc-2, git-1, glb-10, glb-11, glb-14, glb-15, glb-20, glb-23, glb-24, glb-27, glb-30, glb-32, glb-34,
glc-1, gld-3, gldi-11, gldi-4, glh-1, glit-1, gln-2, gln-6, glo-3, glr-5, glrx-22, glrx-3, gly-12, gly-19, gly-21, gly-5, gly-6, gly-7, gly-8, gmap-1, gmd-2, gmeb-1, gmeb-3, gmpr-1, gmps-1,
gna-1, gna-2, gnrr-4, gnrr-5, golg-5, gon-14, gop-1, gop-2, got-2.2, gpa-13, gpa-3, gpa-4, gpa-8, gpaa-1, gpap-1, gpb-2, gpc-2, gpd-2, gphr-2, gpi-1, gpla-1, gpn-1, gpr-2, gpx-3, gpx-6,
gras-1, grd-11, grd-14, grd-9, grh-1, grk-1, grl-1, grl-14, grl-16, grl-19, grl-2, grl-23, grl-26, grl-27, grl-28, grl-29, grl-31, grl-5, grl-6, gsa-1, gskl-2, gsnl-1, gsp-1, gsp-2, gsp-3,
gsp-4, gst-10, gst-16, gst-20, gst-21, gst-27, gst-28, gst-35, gst-38, gst-39, gst-40, gst-41, gst-42, gst-43, gst-44, gstk-1, gstk-2, gsto-2, gsy-1, gtf-2A2, gtnt-10, gtnt-20, gtnt-25, gtnt-35, gtnt-4,
gtnt-41, gtnt-58, H01G02.1, H01M10.1, H02F09.3, H03A11.2, H03E18.1, H04M03.12, H06A10.1, H06H21.36, H06H21.8, H06I04.6, H09F14.1, H09G03.1, H10D18.1, H10D18.5, H10E21.5, H12D21.9, H12I13.1, H12I13.2, H13N06.7, H14A12.3, H14A12.5, H14E04.3, H14N18.4,
H18N23.2, H19J13.2, H20E11.3, H25K10.2, H29C22.1, H32C10.1, H32K16.2, hach-1, haf-3, hal-2, haps-1, hasp-2, hch-1, hcp-1, hcp-6, hda-1, hel-1, helq-1, hen-1, her-1, herc-1, hgo-1, hif-1, him-17, him-19,
him-4, hint-1, his-1, his-2, his-29, his-30, his-31, his-32, his-33, his-34, his-35, his-37, his-38, his-40, his-41, his-72, hlb-1, hlh-12, hlh-16, hlh-27, hlh-29, hlh-31, hlh-4, hmg-1.1, hmg-1.2,
hmg-11, hog-1, homt-1, hot-3, hot-5, hot-6, hot-7, hpa-1, hpa-2, hphd-1, hpo-11, hpo-13, hpo-28, hpo-29, hpo-33, hpo-36, hpo-37, hrde-1, hrde-2, hrg-5, hrg-9, hrpc-1, hrpu-1, hrpu-2, hsd-1,
hsd-3, hsf-1, hsf-2, hsp-12.1, hsp-16.20, hsp-25, hsp-43, hsp-6, hsp-70, hsp-90, hsr-9, hst-3.2, htp-1, htp-3, htt-1, hum-2, hum-7, hut-1, hyl-2, icd-1, ida-1, idh-1, idhb-1, idhg-1, idhg-2,
idi-1, idpb-5, idpp-11, idpp-2, idpp-4, idpp-8, ifa-4, ifb-2, ife-2, ife-3, ifet-1, ify-1, igcm-3, igeg-2, iglr-1, iglr-3, ilys-3, ilys-5, ilys-6, ima-1, ima-3, imb-3, immp-1, immt-2, imp-1,
imp-3, inft-2, inos-1, inpp-4B, ins-1, ins-18, ins-19, ins-22, ins-23, ins-3, ins-31, ins-32, ins-33, ins-6, inso-1, intk-1, ints-3, ints-5, ints-8, inx-11, inx-12, inx-3, inx-5, inx-8, inx-9,
ipla-2, ipla-3, ipla-6, ipla-7, irg-1, irg-3, irg-4, irld-12, irld-16, irld-2, irld-3, irld-32, irld-41, irld-52, irld-57, irld-62, irx-1, iscu-1, isp-1, itsn-1, ivd-1, ivns-1, jbts-14, jkk-1, jmjc-1,
jmjd-3.2, jmjd-5, jud-4, jun-1, K01A11.3, K01A12.3, K01A2.4, K01A2.6, K01A6.7, K01C8.2, K01D12.10, K01D12.7, K01D12.9, K02A6.3, K02B7.3, K02D10.3, K02D10.8, K02D3.1, K02E10.4, K02E10.5, K02E10.6, K02E11.10, K02E11.11, K02E11.5, K02E11.6,
K02F3.2, K02F6.3, K02F6.4, K02H11.9, K03A11.1, K03B4.1, K03B4.2, K03B8.11, K03B8.14, K03D3.14, K03D3.2, K03D3.5, K03D7.9, K03H6.5, K03H9.1, K04A8.10, K04C2.3, K04C2.7, K04C2.8, K04E7.1, K04F1.1, K04F1.9, K04H8.3, K05B2.2, K05C4.10,
K05F1.8, K06A1.2, K06A5.3, K06A9.2, K06A9.3, K06B9.4, K06C4.7, K06H6.1, K07A1.1, K07A1.4, K07A1.5, K07C11.10, K07C11.8, K07D4.2, K07D4.5, K07E1.1, K07E8.7, K07F5.12, K07H8.12, K07H8.9, K08C7.6, K08C9.2, K08C9.5, K08C9.7, K08D10.13,
K08D10.14, K08D12.3, K08D12.8, K08D8.10, K08D8.2, K08D8.5, K08D8.7, K08E7.5, K08F4.12, K08F8.7, K09B11.5, K09C4.10, K09C4.5, K09C4.7, K09C6.1, K09C6.6, K09C6.8, K09C6.9, K09C8.8, K09D9.3, K09E2.1, K09E4.4, K09E9.1, K09F6.10, K09F6.11,
K09F6.4, K09F6.6, K09G1.3, K09H11.11, K09H9.1, K09H9.7, K09H9.8, K09H9.9, K10C2.6, K10C3.4, K10C3.5, K10C8.4, K10C9.1, K10C9.4, K10D11.3, K10D11.5, K10D2.5, K10D2.8, K10D3.6, K10F12.6, K10F12.7, K10G4.10, K10H10.12, K11C4.1, K11D2.1,
K11E4.1, K11E4.6, K11E8.7, K11H12.8, K12B6.4, K12B6.8, K12C11.1, K12C11.6, K12C11.7, K12H4.5, K12H6.10, K12H6.8, kat-1, kca-1, kcc-2, kcnl-1, kel-8, kin-2, kin-24, kin-26, kin-29, kin-3, kin-6, kin-9, klp-12,
klp-16, klp-17, klp-6, kmo-1, kmo-2, kola-2, kola-4, kpc-1, kqt-2, ksr-1, ksr-2, kvs-1, kvs-2, kxd-1, lact-8, lad-2, laf-1, lag-1, lam-2, lap-2, larp-1, lat-1, lbp-1, lbp-2, lbp-4,
lbp-9, ldb-1, ldh-1, ldp-1, lec-5, lelo-2, let-2, let-23, let-413, let-418, let-49, let-607, let-630, let-711, let-754, letm-1, lev-1, lev-11, lev-9, lfi-1, lgc-11, lgc-14, lgc-20, lgc-21, lgc-27,
lgc-34, lgc-38, lgc-46, lgc-51, lgc-53, lgc-56, lgc-57, lias-1, lido-10, lido-11, lido-13, lido-14, lido-7, lim-8, lin-2, lin-36, lin-39, lin-66, lin-9, lip-1, lipl-1, lipl-2, lipl-3, lipl-5, lipl-6,
lips-1, lips-16, lips-2, lips-9, lipt-1, lir-2, lir-3, lit-1, lite-1, lmbr-1, lmd-1, lmn-1, lmp-1, lnp-1, lon-1, lon-3, lpd-2, lpin-1, lpr-1, lpr-2, lron-15, lron-2, lron-3, lron-4, lron-7,
lron-9, lrpc-1, lrx-1, lst-2, lst-5, lst-6, ltah-1.2, luc-7L, luc-7L3, lurp-4, lyst-1, M01B2.10, M01E5.2, M01E5.4, M01F1.9, M01G12.6, M01G4.1, M01H9.3, M02B1.3, M02B1.4, M02B7.2, M02B7.7, M02E1.1, M02F4.3, M03C11.1,
M03F8.5, M03F8.6, M03F8.7, M04B2.4, M04B2.7, M04D5.3, M04F3.5, M04G7.2, M05B5.3, M05B5.7, M106.3, M110.10, M110.8, M151.3, M162.15, M162.7, M163.1, M176.5, M28.4, M28.8, M57.1, M60.6, M7.8, M70.1, M70.5,
mab-21, mab-31, mab-7, mac-1, madd-3, madf-10, madf-11, madf-6, madf-9, magi-1, magu-2, mai-2, mak-2, mam-4, mans-1, mans-2, mans-3, maoc-1, map-1, maph-1.3, mapk-15, marb-1, marc-2, marg-1, mask-1,
mat-1, math-14, math-18, math-21, math-33, math-41, math-44, math-45, math-46, math-5, math-50, mau-8, max-2, mbk-1, mboa-2, mboa-3, mboa-5, mboa-7, mbtr-1, mca-1, mcm-6, mcp-1, mdh-2, mdl-1, mdmh-35
